Organism: Drosophila melanogaster
Source: TFLink, small- and large-scale evidence

Targets (272):
Abp1, Acsl, Acsl-RA, Act42A, Actn3, Afg3l2, alph, alph-RE, Ankle2, anne, apolpp, Appl, Arl4, Asator, atms, Atpalpha, bam, bbg, bbg-RC, blot, blot-RB, blot-RC, br, bt, bt-RA,
Btk, Buffy, bun, Cadps, CAHbeta, CaMKII, Cda5, CG10011, CG10177, CG10249-RJ, CG10332, CG10936, CG11608, CG11608-RA, CG11791, CG11815, CG12676-RA, CG12986, CG12991, CG13086, CG13896, CG13912, CG13921, CG13921-RC, CG14321,
CG14321-RA, CG14762, CG14762-RA, CG14903, CG15025, CG15246, CG15279, CG15517, CG15561, CG15742, CG15742-RC, CG15822, CG1607, CG16700, CG17230, CG18343, CG18528, CG2812, CG30289, CG30428, CG31041, CG31041-RA, CG31871, CG31928, CG31998,
CG31998-RA, CG32019-RC, CG32019-RD, CG32133-RA, CG32717-RA, CG33111, CG33177, CG33272, CG33465, CG33465-RB, CG33515-RA, CG33626, CG34005, CG34005-RA, CG34005-RB, CG3419, CG34345, CG3788, CG40045, CG40045-RA, CG42313-RA, CG42353, CG42354, CG42680, CG42806-RB,
CG4293, CG43072-RA, CG43844, CG45086, CG4702, CG4860, CG4927, CG4991, CG5346, CG5767, CG6421, CG6429, CG6465, CG6602, CG6885, CG7011, CG7386, CG7707, CG9098, CG9216, CG9380, CG9399, CG9988, chn, ci,
comt, Crk, cv-c, Cyp12b2, cyp33, Cyp4e2, Cyp6a16, D19A, dap, dbr, dnt, Dpit47, Dyrk3, EcR, ed, ed-RA, Egfr, Eglp1, Eh, eIF4G2, ex, ey, for, fru, fz,
Galphaq, Gli, Gnf1, Gp150, Gp150-RC, grh, hbs, hbs-RB, Hnf4, ICA69, IM18, Imp, InR, Inx2, Ir60b, jagn, jet, jet-RA, Kank, kmr, ko, kug, l(3)82Fd-RB, l(3)82Fd-RG, l(3)82Fd-RJ,
l(3)82Fd-RM, l(3)82Fd-RN, l(3)82Fd-RQ, Letm1, Lk6, Lnk, lobo, lola, Magi, mew, MFS3, mIF2, modSP, mol, mtd, myo, Myo10A, N, Nadk1b, NijB, Npc2b, nrv1, nuf, nuf-RB, nxf4,
Oat, Oatp30B, Oatp30B-RC, Orp8, Osi8, Osi8-RA, Paip2, pan, Pc, pdgy, PIG-Z, pippin, pk, PlexB, PolI, Pomp, PRAS40, Prosbeta1, psq, Ptip, Rab26, Rad23, RapGAP1, Rca1, rictor,
Rlip, RluA-1, Rnf11, Roc2, Roe1, RpS15, RpS9, Rrp42, Rsbp15, rst, sd, Sdr, sdt, sdt-RB, SerT, Sgs3, side-II, Sox14, sp3, spi, Spn28Db, Spn77Bb, step, Sting, tacc,
tacc-RA, tacc-RE, Tgi, ths, ths-RA, Tim17b1, toy, Traf4, trx, tsl, twz, Ulp1, unc-5, Unr, Vamp7, Vav, vri, Wdr62, Xrp1, zfh2, Zip102B, Zyx

Transcription factor: ab (abrupt)
